HP_ABNORMAL_CIRCULATING_VITAMIN_CONCENTRATION
Homo sapiens, MSigDB 2026.2.Hs, Human Phenotype Ontology

Abnormal circulating vitamin concentration. The concentration of one or more vitamins is outside the reference range. []

Exact source: HP:0020350

Members (95):
ABCD1, ABCD4, AIRE, AKR1D1, ALDH18A1, ALDH4A1, AMACR, AMN, APOB, BAG3, BCO1, BNIP1, CASP10, CBLIF, CCND1, CLCN5, CLDN16, COL7A1, CTNS, CUBN, CYP27B1, CYP2R1, CYP3A4, CYP7A1, DHFR,
DLAT, DMP1, DNAJC21, DZIP1L, EFL1, ELN, ENPP1, FARSB, FAS, FASLG, FBLN5, FGF23, FOCAD, FTCD, GALNT2, GALNT3, GALT, GATA1, GBA2, GPR35, GRM7, GUCY2C, HLA-DQA1, HLA-DQB1, IARS1,
KL, LMBRD1, LRP5, MMAA, MMAB, MMACHC, MMADHC, MMP1, MMUT, MST1, MTHFD1, MTR, MTRR, MTTP, OCRL, OTUD5, PKHD1, PRDX1, PTH1R, RNF13, RPL11, RPS10, SAMD9, SBDS, SEMA4D,
SIM1, SLC10A1, SLC13A1, SLC19A1, SLC30A10, SLC34A1, SLC34A3, SLC37A4, SLC46A1, SLC51B, SLC52A1, TCF4, TCN2, TJP2, TTPA, TTR, UROS, VDR, WAS, ZNF699
